Organism: Mus musculus
Source: miEAA, NPInter mature

microRNAs (12):
- mmu-miR-1896
- mmu-miR-1941-3p
- mmu-miR-340-3p
- mmu-miR-205-5p
- mmu-miR-126a-5p
- mmu-miR-344-3p
- mmu-miR-330-3p
- mmu-miR-374b-3p
- mmu-miR-93-3p
- mmu-miR-320-3p
- mmu-miR-466l-3p
- mmu-miR-875-3p

microRNA set: Lin9
